# Etoricoxib Action Pathway

Organism: Rattus norvegicus
Source: SMPDB, Enrichment Map gene sets
Note: members projected from human orthologs

Genes (25):
Ltc4s, Lta4h, Ptgs1, Ptgds, Ptges, Alox5, Tbxas1, Ephx2, Alox12b, Ptgs2, Cyp2u1, Cyp4f17, Akr1c3, Cyp2e1, Cbr1, Cyp4f18, Gpx1, Alox15, Cyp2j4, Cyp4f4, Alox15b, Cyp2b2, Prxl2b, Ptgis, Alox12

Identifier: SMP0000695
